# GO0002320 lymphoid progenitor cell differentiation

Organism: Mus musculus
Source: miEAA, miRWalk GO mature

microRNAs (25):
mmu-miR-9-5p mmu-miR-34a-5p mmu-miR-20a-5p mmu-miR-149-5p mmu-miR-222-3p mmu-miR-221-3p mmu-miR-30e-5p mmu-miR-340-5p mmu-miR-503-5p mmu-miR-181a-1-3p mmu-miR-16-5p mmu-miR-126a-3p mmu-miR-106b-5p mmu-miR-15a-5p mmu-miR-155-5p mmu-miR-210-3p mmu-miR-494-3p mmu-miR-425-5p mmu-miR-17-5p mmu-miR-34c-5p mmu-miR-181a-5p mmu-miR-449a-5p mmu-miR-497a-5p mmu-miR-126a-5p mmu-miR-195a-5p
